Organism: Mus musculus
Source: Gene Ontology annotations
Aspect: biological process
Evidence codes: ISO sequence orthology

Genes annotated directly (1):
- Epor (erythropoietin receptor): involved in, ISO

GO term: positive regulation of response to reactive oxygen species
Any process that activates or increases the frequency, rate or extent of response to reactive oxygen species.
Identifier: GO:1901033
Synonyms: activation of response to active oxygen species; activation of response to AOS; activation of response to reactive oxidative species; activation of response to reactive oxygen intermediate; activation of response to ROI; activation of response to ROS
Parent terms: is a regulation of response to reactive oxygen species; is a positive regulation of response to oxidative stress
Regulates: positively regulates response to reactive oxygen species
